# Norovirus Hu/GII-4/CGMH07/2006/TW major viral capsid protein (gene: VP1)

Organism: Homo sapiens
Source: Enrichr library Virus-Host PPI P-HIPSTer 2020
Set type: human proteins that interact, or are predicted to interact, with a virus or viral protein
Resource: http://phipster.org/

Genes (55):
BRCA1, CTNNB1, SRC, SFN, KIR3DS1, PSMB9, EP300, GRB2, PSMB6, ITGA4, GRK2, YWHAE, ERBB3, LILRB1, ATM, AP2A1, EZR, TRIM21, YWHAB, HLA-A, HSPA5, SUMO2, TARS1, UBD, YWHAZ,
FN1, STAT1, CSNK2A1, CDK2, EGFR, SQSTM1, ARHGEF4, YWHAH, YWHAQ, PIK3R1, ERBB2, TRIB3, NPM1, MSN, CD8A, UBC, ENO1, VCAM1, LILRB2, TERF1, YWHAG, B2M, NFKB1, RELA, APP,
TERF2, SUMO1, THBS1, STAT3, LGALS1
